Organism: Caenorhabditis elegans
Source: WormEnrichr library GO Biological Process AutoRIF
Set type: genes linked to the term through PubMed papers that mention both

Genes (10):
- daf-12 (Nuclear hormone receptor HR3;Nuclear hormone receptor family member daf-12)
- sod-3 (Superoxide dismutase)
- daf-16 (Forkhead box protein O)
- chup-1 (Cholesterol uptake protein 1)
- mev-1 (Succinate dehydrogenase cytochrome b560 subunit, mitochondrial)
- dhrs-4 (Dehydrogenase/reductase SDR family member 4)
- daf-9 (3-ketosteroid oxygenase;Cytochrome P450)
- gst-4 (Glutathione S-transferase 4)
- eat-2 (Neuronal acetylcholine receptor subunit eat-2)
- skn-1 (BZIP domain-containing protein;Protein skinhead-1)

Gene list: steroid metabolic process (GO:0008202)
